PMC7789593-13059 2020 2213 MOESM5 ESM.xlsx-Table 2-Table 2 Genes Computationally Predicted To Be Mediators Of JunD Influence On CRC Progression In Up-Analysis Set
Homo sapiens, Enrichr library Rummagene signatures

Study: PMC7789593
Set type: gene sets mined from supplementary tables of open-access papers
Resource: https://rummagene.com/

Labelled up (52):
- ACVR1 (activin A receptor type 1)
- ADAM17 (ADAM metallopeptidase domain 17)
- ADAM9 (ADAM metallopeptidase domain 9)
- ATG5 (autophagy related 5)
- AUH (AU RNA binding methylglutaconyl-CoA hydratase)
- AVL9 (AVL9 cell migration associated)
- BABAM2 (BRISC and BRCA1 A complex member 2)
- BACH1 (BTB domain and CNC homolog 1)
- BBC3 (BCL2 binding component 3)
- BET1 (Bet1 golgi vesicular membrane trafficking protein)
- CAV2 (caveolin 2)
- CCDC34 (coiled-coil domain containing 34)
- CDC123 (cell division cycle 123)
- CPSF6 (cleavage and polyadenylation specific factor 6)
- CTCF (CCCTC-binding factor)
- CTR9 (CTR9 component of Paf1/RNA polymerase II complex)
- DNMBP (dynamin binding protein)
- EHBP1 (EH domain binding protein 1)
- ERRFI1 (ERBB receptor feedback inhibitor 1)
- KRTAP3-1 (keratin associated protein 3-1)
- LAMC1 (laminin subunit gamma 1)
- LAMC2 (laminin subunit gamma 2)
- LRP11 (LDL receptor related protein 11)
- LUZP1 (leucine zipper protein 1)
- MAP4 (microtubule associated protein 4)
- MCAT (malonyl-CoA-acyl carrier protein transacylase)
- MORF4L2 (mortality factor 4 like 2)
- MTERF1 (mitochondrial transcription termination factor 1)
- MTHFS (methenyltetrahydrofolate synthetase)
- NSMCE2 (NSE2 SUMO ligase component of SMC5/6 complex)
- PACS1 (phosphofurin acidic cluster sorting protein 1)
- PDIA4 (protein disulfide isomerase family A member 4)
- PJA2 (praja ring finger ubiquitin ligase 2)
- PLTP (phospholipid transfer protein)
- POMT2 (protein O-mannosyltransferase 2)
- POU2F1 (POU class 2 homeobox 1)
- RAI14 (retinoic acid induced 14)
- RASSF3 (Ras association domain family member 3)
- RIPOR1 (RHO family interacting cell polarization regulator 1)
- SH3BP4 (SH3 domain binding protein 4)
- SLC37A3 (solute carrier family 37 member 3)
- SMIM3 (small integral membrane protein 3)
- SRPK2 (SRSF protein kinase 2)
- STAG1 (STAG1 cohesin complex component)
- SULT2B1 (sulfotransferase family 2B member 1)
- THBS1 (thrombospondin 1)
- TMOD3 (tropomodulin 3)
- TNFRSF21 (TNF receptor superfamily member 21)
- TOM1L2 (target of myb1 like 2 membrane trafficking protein)
- TSN (translin)
- VCL (vinculin)
- ZDHHC7 (zDHHC palmitoyltransferase 7)
